Direct Blue 14
Homo sapiens, DSigDB

Evidence: ChEMBL activity

Targets (5):
- L3MBTL1 (L3MBTL histone methyl-lysine binding protein 1): Potency 199.5 nM
- BAZ2B (bromodomain adjacent to zinc finger domain 2B): Potency 1412.5 nM
- USP2 (ubiquitin specific peptidase 2): Potency 10000.0 nM
- ATAD5 (ATPase family AAA domain containing 5): Potency 7304.8 nM
- KAT2A (lysine acetyltransferase 2A): Potency 11220.2 nM
